lung induction
Rattus norvegicus, Gene Ontology annotations

The close range interaction of two or more cells or tissues that causes the cells of the foregut to change their fates and specify the development of the lung.

Identifier: GO:0060492
Parent terms: is a organ induction; is a regulation of embryonic development; is a regulation of branching involved in lung morphogenesis
Regulates: positively regulates lung field specification
Aspect: biological process
Evidence codes: ISO sequence orthology

Genes annotated directly: acts upstream of or within, ISO (4):
- Asz1 (ankyrin repeat, SAM and basic leucine zipper domain containing 1)
- Ctnnb1 (catenin beta 1)
- Wnt2 (Wnt family member 2)
- Wnt2b (Wnt family member 2B)
